multicellular organismal-level water homeostasis
Caenorhabditis elegans, Gene Ontology annotations

A chemical homeostatic process involved in the maintenance of a steady state level of water within extracellular body fluids, such as blood, xylem or phloem, of a multicellular organism. This is distinct from maintenance of cellular homeostasis, which occurs within a cell.

Identifier: GO:0050891
Synonyms: multicellular organismal water homeostasis
Parent terms: is a regulation of body fluid levels; is a multicellular organismal-level chemical homeostasis
Aspect: biological process
Evidence codes: IGI genetic interaction; IMP mutant phenotype

Genes annotated directly (5):
- gck-3 (Germinal center kinase 3): involved in, IGI with wnk-1 (part of hyperosmotic salinity response; part of hyperosmotic response) PMID:17596296; IMP (occurs in intestine; occurs in hypodermis; part of hyperosmotic salinity response; occurs in intestine; occurs in hypodermis) PMID:17596296
- wnk-1 (Serine/threonine-protein kinase WNK): involved in, IGI with gck-3 (part of hyperosmotic salinity response; part of hyperosmotic response) PMID:17596296; IMP (occurs in intestine; occurs in hypodermis; part of hyperosmotic salinity response; occurs in intestine; occurs in hypodermis) PMID:17596296
- sca-1 (Calcium-transporting ATPase): involved in, IMP PMID:11559701
- vha-5 (V-type proton ATPase 116 kDa subunit a 2): involved in, IMP PMID:16785323; IMP PMID:17179093
- ceh-6 (Homeobox protein ceh-6): acts upstream of positive effect, IMP PMID:11171402
